GO term: regulation of sprouting angiogenesis
Species: Mus musculus
Database: Gene Ontology annotations
Description: Any process that modulates the frequency, rate or extent of sprouting angiogenesis.
Identifier: GO:1903670
Parent terms: is a regulation of angiogenesis
Regulates: regulates sprouting angiogenesis
Child terms with annotated genes: negative regulation of sprouting angiogenesis (15); positive regulation of sprouting angiogenesis (28)
Aspect: biological process
Evidence codes: IBA biological aspect of ancestor; IEA electronic annotation; IMP mutant phenotype; ISO sequence orthology; ISS sequence or structural similarity

Genes annotated directly (7):
- Ceacam1 (CEA cell adhesion molecule 1): involved in, IMP PMID:16680193
- Tspan18 (tetraspanin 18): involved in, ISS; IEA; ISO
- Cemip2 (cell migration inducing hyaluronidase 2): involved in, ISS
- Rhoj (ras homolog family member J): involved in, ISS; IEA; ISO
- Ppp1r16b (protein phosphatase 1, regulatory subunit 16B): involved in, IBA
- Glul (glutamate-ammonia ligase): involved in, IMP PMID:30158707; ISO
- Adgrg6 (adhesion G protein-coupled receptor G6): involved in, IMP PMID:25217645

Further genes annotated to more specific terms (43):
- Adamts9 (ADAM metallopeptidase with thrombospondin type 1 motif 9)
- Alox5 (arachidonate 5-lipoxygenase)
- Bmper (BMP-binding endothelial regulator)
- Clic3 (chloride intracellular channel 3)
- Creb3l1 (cAMP responsive element binding protein 3-like 1)
- Dll1 (delta like canonical Notch ligand 1)
- Dsg2 (desmoglein 2)
- E2f2 (E2F transcription factor 2)
- Epn1 (epsin 1)
- Epn2 (epsin 2)
- Fgf1 (fibroblast growth factor 1)
- Fgf2 (fibroblast growth factor 2)
- Flt1 (FMS-like tyrosine kinase 1)
- Fut1 (fucosyltransferase 1)
- Fut2b (fucosyltransferase 2B)
- Ghrl (ghrelin)
- Ghsr (growth hormone secretagogue receptor)
- Hif1a (hypoxia inducible factor 1, alpha subunit)
- Hmgb1 (high mobility group box 1)
- Il10 (interleukin 10)
- Itga5 (integrin alpha 5 (fibronectin receptor alpha))
- Jak1 (Janus kinase 1)
- Jcad (junctional cadherin 5 associated)
- Jmjd8 (jumonji domain containing 8)
- Klf2 (Kruppel-like transcription factor 2 (lung))
- Klf4 (Kruppel-like transcription factor 4 (gut))
- Pdpk1 (3-phosphoinositide dependent protein kinase 1)
- Pik3cb (phosphatidylinositol-4,5-bisphosphate 3-kinase catalytic subunit beta)
- Pkm (pyruvate kinase, muscle)
- S100a1 (S100 calcium binding protein A1)
- Sema6a (sema domain, transmembrane domain (TM), and cytoplasmic domain, (semaphorin) 6A)
- Sh2b3 (SH2B adaptor protein 3)
- Shh (sonic hedgehog signaling molecule)
- Slc39a12 (solute carrier family 39 (zinc transporter), member 12)
- Smad1 (SMAD family member 1)
- Stard13 (StAR related lipid transfer domain containing 13)
- Synj2bp (synaptojanin 2 binding protein)
- Tgm2 (transglutaminase 2, C polypeptide)
- Thbs1 (thrombospondin 1)
- Tjp1 (tight junction protein 1)
- Tnn (tenascin N)
- Vegfa (vascular endothelial growth factor A)
- Zfp354c (zinc finger protein 354C)
